Disease: haemophilus meningitis
Species: Rattus norvegicus
Database: Rat Genome Database disease ontology annotations
Description: A bacterial meningitis that has material basis in Haemophilus influenzae infection.
Identifier: DOID:0080179
Synonyms: Haemophilus influenzae meningitis; Haemophilus influenzae meningitis type B; Haemophilus parainfluenzae Meningitis; Hemophilus influenzae Meningitis Type B; Hemophilus Meningitis; HiB Meninigitis
Parent terms: is a Haemophilus Infections; is a bacterial meningitis
Evidence codes: ISO sequence orthology

Genes annotated directly (1):
- Fcgr2a (Fc gamma receptor 2A): susceptibility, ISO PMID:8648541
